Organism: Homo sapiens
Source: Probes & Drugs

Targets (20):
- CHRM1 (cholinergic receptor muscarinic 1): biochemical pActivity 5.0
- CHRM2 (cholinergic receptor muscarinic 2): biochemical pActivity 5.0
- CHRM3 (cholinergic receptor muscarinic 3): biochemical pActivity 5.0
- CHRM4 (cholinergic receptor muscarinic 4): biochemical pActivity 5.0
- CHRM5 (cholinergic receptor muscarinic 5): biochemical pActivity 5.0
- CHRNA1 (cholinergic receptor nicotinic alpha 1 subunit): biochemical pActivity 4.62
- CHRNA10 (cholinergic receptor nicotinic alpha 10 subunit): biochemical pActivity 4.0
- CHRNA2 (cholinergic receptor nicotinic alpha 2 subunit): biochemical pActivity 8.34
- CHRNA3 (cholinergic receptor nicotinic alpha 3 subunit): biochemical pActivity 8.34
- CHRNA4 (cholinergic receptor nicotinic alpha 4 subunit): biochemical pActivity 5.58
- CHRNA5 (cholinergic receptor nicotinic alpha 5 subunit): biochemical pActivity 8.34
- CHRNA6 (cholinergic receptor nicotinic alpha 6 subunit): biochemical pActivity 8.34
- CHRNA7 (cholinergic receptor nicotinic alpha 7 subunit): biochemical pActivity 8.34
- CHRNA9 (cholinergic receptor nicotinic alpha 9 subunit): biochemical pActivity 4.0
- CHRNB1 (cholinergic receptor nicotinic beta 1 subunit): biochemical pActivity 4.28
- CHRNB2 (cholinergic receptor nicotinic beta 2 subunit): biochemical pActivity 5.58
- CHRNB3 (cholinergic receptor nicotinic beta 3 subunit): biochemical pActivity 8.34
- CHRNB4 (cholinergic receptor nicotinic beta 4 subunit): biochemical pActivity 4.62
- CHRND (cholinergic receptor nicotinic delta subunit): biochemical pActivity 4.28
- CHRNG (cholinergic receptor nicotinic gamma subunit): biochemical pActivity 4.28

Compound: (S)-SIB-1765F FUMARATE
